BATF (basic leucine zipper ATF-like transcription factor)
Homo sapiens, ChEA3 tissue library, all tissues

Content: genes co-expressed with the factor in samples of this tissue

Co-expressed genes (300):
SLAMF1, EHD1, TRAF1, TNFRSF1B, ICAM1, TNIP1, ADORA2A, SPHK1, NFKB2, CD40, RELB, MSC, NINJ1, NIPAL4, SLAMF7, TNFRSF4, SLC2A6, SOCS1, CCL3, TNIP3, IL10, C1QA, NFKBIE, MMP19, EPOP,
CTD-2192J16.22, ISG20, TNFAIP8, FOLR2, SQOR, CCL3L3, TYROBP, BCL3, LILRB4, KCNN4, IL1RN, STAT5A, CTSZ, CD274, AMPD3, RNASE1, IL27, GBP2, GPR132, CCR5, TYMP, IRF5, IFI35, TNFSF9, PIM3,
TNF, DUSP2, CYBA, IRF7, METRNL, ISG15, ARID5A, GPR84, SIGLEC1, SLC15A3, PLAUR, NEURL3, OASL, DHX58, ZC3H12A, TSPAN33, LILRB2, CCL4, CCRL2, ICOS, GADD45G, LILRB1, CD48, CD80, IER3,
PLEKHO1, LILRB5, IL15RA, FCGRT, FFAR3, EMP3, VAV1, GRN, TRIP10, NFKB1, FTL, TICAM1, RHOG, MOB3C, STAB1, GRAMD1A, SOCS3, RUNX3, PILRA, IL2RG, ADA, LGMN, SLC43A3, RAB7B, FLVCR2,
OGFR, TPRA1, TAP1, ETV3L, TOM1, KMO, RNF19B, SEMA6B, DUSP5, BCL2A1, NPC2, RASL11A, PARP12, PTGIR, LGALS9, TNFRSF14, ACP5, MMP9, SLC43A2, ACOD1, OSCAR, PTPN1, MYO1G, TNFAIP2, CD68,
BST2, SAMSN1, IFI30, P2RY6, DTX2, SH2D2A, MAN2B1, CEBPB, GADD45B, MCOLN2, LACTB, CH507-9B2.1, IL2RA, HAPLN3, LAPTM5, PFKFB3, TNFRSF18, FCAMR, PML, CHMP4B, USP18, IL4I1, DRAM1, CCR7, CTSB,
LITAF, HLA-DRB1, EBI3, IGFLR1, SBNO2, FTH1, CD53, GZMB, COXFA4L3, SOD2, PIK3R5, AIF1, C1QC, NR1H3, LPXN, PIM2, LCK, TRADD, SRC, MAP2K3, LAG3, CD4, SIGLEC9, LCP2, LY96,
FPGS, PKD2L1, MAPKAPK2, APOBEC3G, UNC93B1, ARPC1B, BIRC3, S100A4, TMEM106A, APOL2, DPP7, VMO1, EMILIN2, HLA-A, OAS2, GPR42, TRAC, TXN, IFIT3, CASP4, IL10RA, CAPG, CD83, TRIM21, PSMB10,
TIGIT, SEPTIN1, ATF5, CREG1, ADPRH, CTSD, ZNFX1, ARPC4, HAVCR2, NAGK, FERMT3, P2RX4, CCL5, HCK, RASSF5, TRBC1, RAB20, HLA-DRB3, RAC2, PRR5, IL21R, TRIM25, NFKBIA, IFIH1, DENND2D,
RFTN1, MX1, MX2, STX4, PPAN, PSME2, JAK3, SHFL, RILPL2, GPR137B, CLEC2D, SLC25A28, GM2A, IRAK2, RP11-274J2.1, GMFG, PSMB9, CD163, INSIG1, ITK, HELZ2, CD58, APOL3, FMNL3, NOD1,
PNRC1, HCST, GPR68, TRBV4-2, LY86, FUCA1, TRAV20, TREM2, ABTB2, LILRA6, ABCD1, OAS1, NMI, PTPN6, HLX, CRLF2, CASP5, SERTAD1, MEI1, TRPM2, CLCF1, BATF3, USP12, SGPP2, TFEB,
NAPA, CMPK2, IFI44, STX11, CYTH4, DOT1L, CARD16, LIMD2, CCL4L2, CST3, MYO9B, PSMB8, MGAT1, PDCD1, PSTPIP2, LAP3, TNFRSF9, PSME1, IL32, PARP10, PPP1R18, TMEM51, HLA-DQB1, CDKN1A, SPSB1
